# SEMA4G

Organism: Homo sapiens
Source: miEAA, NPInter mature

microRNAs (7):
- hsa-miR-374b-3p
- hsa-miR-34a-3p
- hsa-miR-374a-3p
- hsa-miR-409-5p
- hsa-miR-449a
- hsa-miR-34c-5p
- hsa-miR-449b-3p
